SPAG9
Homo sapiens, miEAA, NPInter mature

microRNAs (79):
hsa-miR-101-3p, hsa-miR-1233-3p, hsa-miR-1236-3p, hsa-miR-124-3p, hsa-miR-1244, hsa-miR-1255a, hsa-miR-129-2-3p, hsa-miR-1290, hsa-miR-1303, hsa-miR-1306-3p, hsa-miR-130b-3p, hsa-miR-138-2-3p, hsa-miR-141-3p, hsa-miR-143-3p, hsa-miR-145-3p, hsa-miR-181a-3p, hsa-miR-181b-5p, hsa-miR-181c-3p, hsa-miR-181d-5p, hsa-miR-188-3p, hsa-miR-18b-3p, hsa-miR-1915-3p, hsa-miR-193b-3p, hsa-miR-200a-3p, hsa-miR-200b-3p,
hsa-miR-200c-3p, hsa-miR-2054, hsa-miR-20a-3p, hsa-miR-2110, hsa-miR-217-5p, hsa-miR-27b-3p, hsa-miR-298, hsa-miR-29a-5p, hsa-miR-29b-2-5p, hsa-miR-30a-3p, hsa-miR-30b-3p, hsa-miR-30c-1-3p, hsa-miR-30d-3p, hsa-miR-30e-3p, hsa-miR-31-5p, hsa-miR-3123, hsa-miR-3163, hsa-miR-3167, hsa-miR-3174, hsa-miR-32-3p, hsa-miR-34a-3p, hsa-miR-369-3p, hsa-miR-373-3p, hsa-miR-375-3p, hsa-miR-384,
hsa-miR-4262, hsa-miR-4271, hsa-miR-4276, hsa-miR-4282, hsa-miR-429, hsa-miR-431-5p, hsa-miR-4326, hsa-miR-512-3p, hsa-miR-520d-3p, hsa-miR-524-3p, hsa-miR-539-5p, hsa-miR-542-3p, hsa-miR-543, hsa-miR-548q, hsa-miR-548t-5p, hsa-miR-548x-3p, hsa-miR-567, hsa-miR-582-3p, hsa-miR-587, hsa-miR-589-3p, hsa-miR-616-3p, hsa-miR-625-3p, hsa-miR-641, hsa-miR-655-3p, hsa-miR-664a-3p,
hsa-miR-802, hsa-miR-877-3p, hsa-miR-9-3p, hsa-miR-922
